Organism: Mus musculus
Source: RegNetwork

Targets (10):
Fasn, Lig4, Pou5f1, Prkdc, Rnf2, Terf1, Terf2, Tfcp2l1, Xrcc4, Xrcc6

Regulator: Xrcc5 (X-ray repair complementing 5)
